# positive regulation of deadenylation-independent decapping of nuclear-transcribed mRNA

Organism: Drosophila melanogaster
Source: Gene Ontology annotations
Aspect: biological process
Evidence codes: IMP mutant phenotype

Any process that activates or increases the frequency, rate or extent of deadenylation-independent decapping of nuclear-transcribed mRNA.

Genes annotated directly (1):
- pum (pumilio): involved in, IMP PMID:31863588

Identifier: GO:1901835
Synonyms: activation of deadenylylation-independent decapping; positive regulation of deadenylylation-independent decapping; up regulation of deadenylation-independent decapping of nuclear-transcribed mRNA; up regulation of deadenylylation-independent decapping; up-regulation of deadenylation-independent decapping of nuclear-transcribed mRNA; up-regulation of deadenylylation-independent decapping
Parent terms: is a positive regulation of mRNA catabolic process; is a regulation of deadenylation-independent decapping of nuclear-transcribed mRNA
Regulates: positively regulates deadenylation-independent decapping of nuclear-transcribed mRNA
